# regulation of calcium ion transmembrane transport

Organism: Gallus gallus
Source: Gene Ontology annotations
Aspect: biological process
Evidence codes: IEA electronic annotation

Any process that modulates the frequency, rate or extent of calcium ion transmembrane transport.

Genes annotated directly (2):
- ATP1B1 (ATPase Na+/K+ transporting subunit beta 1): involved in, IEA
- DMD (dystrophin): involved in, IEA

Further genes annotated to more specific terms (37):
- P2RX4 (purinergic receptor P2X 4)
- AFG3L2 (AFG3 like matrix AAA peptidase subunit 2)
- CALM1 (calmodulin 1)
- CASQ2 (calsequestrin 2)
- ANK2 (ankyrin 2)
- PLCG1 (phospholipase C gamma 1)
- CAV1 (caveolin 1)
- CACNA2D1 (calcium voltage-gated channel auxiliary subunit alpha2delta 1)
- CACNG1 (calcium voltage-gated channel auxiliary subunit gamma 1)
- THY1 (Thy-1 cell surface antigen)
- CBARP (CACN beta subunit associated regulatory protein)
- CALML3 (calmodulin like 3)
- CLIC2 (chloride intracellular channel 2)
- PSEN2 (presenilin 2)
- TRPC3 (transient receptor potential cation channel subfamily C member 3)
- GPER1 (G protein-coupled estrogen receptor 1)
- CALM2 (calmodulin 2)
- CAPN3 (calpain 3)
- TMEM38A (transmembrane protein 38A)
- LOC107050773 (uncharacterized LOC107050773)
- F2RL3 (F2R like thrombin/trypsin receptor 3)
- SESTD1 (SEC14 and spectrin domain containing 1)
- CEMIP (cell migration inducing hyaluronan binding protein)
- P2RX7 (purinergic receptor P2X 7)
- BANK1 (B-cell scaffold protein with ankyrin repeats 1)
- YWHAE (tyrosine 3-monooxygenase/tryptophan 5-monooxygenase activation protein epsilon)
- SPG7 (SPG7, paraplegin matrix AAA peptidase subunit)
- AKAP6 (A-kinase anchoring protein 6)
- TRDN (triadin)
- GSTO2 (glutathione S-transferase omega 2)
- RYR2 (ryanodine receptor 2)
- FKBP1A (FK506 binding protein 1A)
- SELENON (selenoprotein N)
- KCNK16 (potassium two pore domain channel subfamily K member 16)
- CACNA1C (calcium voltage-gated channel subunit alpha1 C)
- FYN (FYN proto-oncogene, Src family tyrosine kinase)
- PTK2B (protein tyrosine kinase 2 beta)

Identifier: GO:1903169
Synonyms: regulation of calcium ion membrane transport; regulation of transmembrane calcium transport
Parent terms: is a regulation of calcium ion transport; is a regulation of monoatomic cation transmembrane transport
Regulates: regulates calcium ion transmembrane transport
Child terms with annotated genes: regulation of calcium ion transport into cytosol (4); regulation of release of sequestered calcium ion into cytosol (25); regulation of calcium import into the mitochondrion (3); regulation of calcium ion transmembrane transport via high voltage-gated calcium channel (3); negative regulation of calcium ion transmembrane transport (5); positive regulation of calcium ion transmembrane transport (12); regulation of calcium ion import across plasma membrane (1); regulation of calcium ion export across plasma membrane (2)
